# GMP reductase activity

Organism: Caenorhabditis elegans
Source: Gene Ontology annotations
Aspect: molecular function
Evidence codes: IEA electronic annotation

Catalysis of the reaction: IMP + NADP+ + NH4 = GMP + 2 H+ + NADPH.

Genes annotated directly (1):
- gmpr-1 (GMP reductase): enables, IEA

Identifier: GO:0003920
Parent terms: is a oxidoreductase activity, acting on other nitrogenous compounds as donors, with NAD or NADP as acceptor
